# developmental and epileptic encephalopathy 17

Organism: Caenorhabditis elegans
Source: Alliance of Genome Resources disease annotations
Evidence codes: IEA electronic annotation; IMP mutant phenotype

A developmental and epileptic encephalopathy characterized by onset in the first weeks or months of life of intractable seizures and very poor psychomotor development that has material basis in heterozygous mutation in the GNAO1 gene on chromosome 16q13.

Associated genes (1):
- goa-1 (Guanine nucleotide-binding protein G(o) subunit alpha): implicated, IMP PMID:36833246 | implicated via orthology, IEA based on GNAO1 (Hsa), Gnao1 (Mmu), Gαo (Dme)

Identifier: DOID:0080450
Synonyms: DEE17; early infantile epileptic encephalopathy 17; EIEE17
Parent terms: is a early infantile epileptic encephalopathy; is a autosomal dominant disease; is a developmental and epileptic encephalopathy
